# medium-chain fatty acyl-CoA oxidase activity

Organism: Arabidopsis thaliana
Source: Gene Ontology annotations
Aspect: molecular function
Evidence codes: IEA electronic annotation

Catalysis of the reaction: a medium-chain 2,3-saturated fatty acyl-CoA + O2 = a medium-chain (2E)-enoyl-CoA + H2O2.

Genes annotated directly (1):
- ACX4 (acyl-CoA oxidase 4): enables, IEA

Identifier: GO:0120523
Parent terms: is a acyl-CoA oxidase activity
